Organism: Mus musculus
Source: miEAA, GO Annotations indirect mature

microRNAs (8):
mmu-miR-136-5p mmu-miR-15a-5p mmu-miR-17-5p mmu-miR-181a-5p mmu-miR-26a-5p mmu-miR-297a-5p mmu-miR-425-5p mmu-miR-7b-5p

microRNA set: L-serine transmembrane transporter activity (GO:0015194)
